# Androstane-3,17-diol

Organism: Homo sapiens
Source: Harmonizome dataset CTD Gene-Chemical Interactions
Set type: chemical
Association: gene-chemical associations by manual literature curation
Measurement: association by literature curation

A 17-hydroxy steroid that has formula C19H32O2. (Chemical Entities of Biological Interest Ontology, CHEBI_27727)

Genes (13):
PRKACB HSD11B1 HSD17B12 LHB UGT2B17 AQP9 AKR1C4 ESR2 ESR1 AKR1C2 NR1I3 UGT2B15 HSD17B10

Link: http://ctdbase.org/detail.go?type=chem&acc=D015113
